Organism: Caenorhabditis elegans
Source: WormEnrichr library Coexpression Predicted GO Cellular Component 2018
Set type: genes predicted for the term from their co-expression with genes already linked to it

Genes (32):
cdl-1 emb-5 htz-1 pig-1 pcn-1 tba-1 lin-53 mis-12 sdc-1 ani-1 hel-1 efl-1 dsh-2 nrde-3 lin-35 zen-4 isw-1 capg-1 mcm-3 tam-1 hcp-6 xpo-1 icp-1 lin-65 cyb-1
div-1 swan-1 top-2 asd-1 unc-37 cyk-4 lex-1

Gene list: histone methyltransferase complex (GO:0035097)
